Telangiectases of the cheeks
Homo sapiens, Human Phenotype Ontology gene annotations

Telangiectases (small dilated blood vessels) located near the surface of the skin of the cheeks.

Identifier: HP:0007421
Parent terms: is a Facial telangiectasia

Genes with this phenotype in their diseases (4):
- GNPTAB (N-acetylglucosamine-1-phosphate transferase subunits alpha and beta): Mucolipidosis type II (ORPHA:576, occasional)
- POLE (DNA polymerase epsilon, catalytic subunit): facial dysmorphism-immunodeficiency-livedo-short stature syndrome (OMIM:615139, 11/14)
- SLC2A10 (solute carrier family 2 member 10): arterial tortuosity syndrome (OMIM:208050)
- CAST (calpastatin): peeling skin-leukonuchia-acral punctate keratoses-cheilitis-knuckle pads syndrome (OMIM:616295, 1/4)
